GO term: core promoter sequence-specific DNA binding
Species: Mus musculus
Database: Gene Ontology annotations
Description: Binding to a sequence of DNA that is part of a core promoter region. The core promoter is composed of the transcription start site and binding sites for the RNA polymerase and the basal transcription machinery. The transcribed region might be described as a gene, cistron, or operon.
Identifier: GO:0001046
Parent terms: is a transcription cis-regulatory region binding
Child terms with annotated genes: RNA polymerase II core promoter sequence-specific DNA binding (23); RNA polymerase I core promoter sequence-specific DNA binding (8)
Aspect: molecular function
Evidence codes: IBA biological aspect of ancestor; IDA direct assay; IEA electronic annotation; IMP mutant phenotype; ISO sequence orthology; ISS sequence or structural similarity; NAS non-traceable author statement

Genes annotated directly (10):
- Drap1 (DR1 associated protein 1): enables, IBA
- Kcnip3 (Kv channel interacting protein 3, calsenilin): enables, IMP (happens during response to magnesium ion) PMID:15746104
- Snapc3 (small nuclear RNA activating complex, polypeptide 3): contributes to, IBA
- Foxp1 (forkhead box P1): enables, ISO
- Isl1 (ISL1 transcription factor, LIM/homeodomain): enables, ISO; IEA
- Zfp143 (zinc finger protein 143): enables, IDA PMID:17092945; IEA; ISO
- Polr2a (polymerase (RNA) II (DNA directed) polypeptide A): enables, IDA (occurs in embryonic stem cell; occurs in nucleus; has input Tert) PMID:22723415
- Nkx2-1 (NK2 homeobox 1): enables, ISO
- Klf10 (Kruppel-like transcription factor 10): enables, IDA PMID:20070857
- Myc (Myc proto-oncogene, bHLH transcription factor): enables, ISO

Genes annotated directly: enables, IEA; ISO (10):
Ago1, Ago2, Hdac1, Mmp12, Npm1, Nr3c1, Tbp, Thap11, Trp53, Zbtb17

Complexes and other annotated entities (7):
- HBO1-4.2 histone acetyltransferase complex: enables, ISS
- HBO1-4.3 histone acetyltransferase complex: enables, ISS
- HBO1-5.2 histone acetyltransferase complex: enables, ISS
- HBO1-5.3 histone acetyltransferase complex: enables, ISS
- MBD2/NuRD nucleosome remodeling and deacetylase complex: enables, NAS PMID:9790534
- MBD3/NuRD nucleosome remodeling and deacetylase complex: enables, NAS PMID:22560079
- PCAF-containing ATAC complex: enables, ISS

Further genes annotated to more specific terms (28):
Ar, Cebpb, Egr1, Ezh2, Fos, Gbx2, Gtf2a1, Gtf2a1l, Gtf2b, H2az1, Hmga1, Pax6, Pou2f1, Pparg, Rela, Rest, Rfx7, Rrn3, Ruvbl2, Smarca4, Smarcb1, Stat1, Taf1, Taf1b, Taf1c,
Tbpl1, Ubtf, Ubtfl1
